GOBP_POSITIVE_REGULATION_OF_INTRACELLULAR_STEROID_HORMONE_RECEPTOR_SIGNALING_PATHWAY
Homo sapiens, MSigDB 2026.2.Hs, GO biological process

positive regulation of intracellular steroid hormone receptor signaling pathway

Exact source: GO:0033145

Members (13):
- FOXA1 (forkhead box A1)
- HDAC1 (histone deacetylase 1)
- HDAC2 (histone deacetylase 2)
- HDAC6 (histone deacetylase 6)
- KMT2D (lysine methyltransferase 2D)
- LMO3 (LIM domain only 3)
- PAGR1 (PAXIP1 associated glutamate rich protein 1)
- PAK1 (p21 (RAC1) activated kinase 1)
- PARP1 (poly(ADP-ribose) polymerase 1)
- PPP5C (protein phosphatase 5 catalytic subunit)
- SRARP (steroid receptor associated and regulated protein)
- TAF1 (TATA-box binding protein associated factor 1)
- WBP2 (WW domain binding protein 2)
